# CDHR1

Organism: Homo sapiens
Source: Harmonizome dataset Pathway Commons Protein-Protein Interactions
Set type: interacting protein
Association: protein-protein associations from low-throughput or high-throughput protein-protein interaction data
Measurement: association by data aggregation

cadherin-related family member 1. This gene belongs to the cadherin superfamily of calcium-dependent cell adhesion molecules. The encoded protein is a photoreceptor-specific cadherin that plays a role in outer segment disc morphogenesis. Mutations in this gene are associated with inherited retinal dystrophies. Alternatively spliced transcript variants encoding different isoforms have been identified. [provided by RefSeq, Jul 2013] (NCBI Entrez Gene Database, 92211)

Genes (16):
RYK, CTNND1, FYN, ERBB4, CSNK2A1, CSNK2A2, CSNK2B, FER, HNF4A, CTNND2, PROM1, PTPN1, SRC, EGFR, ERBB3, ERBB2

Link: http://www.ncbi.nlm.nih.gov/gene/92211
